Chromosome UScaf2115
Sus scrofa, miEAA, miRBase Chromosomes mature

microRNAs (5):
ssc-miR-376a-3p, ssc-miR-376a-5p, ssc-miR-376c, ssc-miR-381-3p, ssc-miR-381-5p
